GO term: opsonization
Species: Homo sapiens
Database: Gene Ontology annotations
Description: The process in which a microorganism (or other particulate material) is rendered more susceptible to phagocytosis by coating with an opsonin, a blood serum protein such as a complement component or antibody.
Identifier: GO:0008228
Parent terms: is a immune effector process
Regulates: positively regulates phagocytosis, recognition
Aspect: biological process
Evidence codes: IC inferred by curator; IDA direct assay; IMP mutant phenotype; ISS sequence or structural similarity; TAS traceable author statement

Genes annotated directly (9):
- C4B (complement C4B (Chido/Rodgers blood group)): involved in, TAS PMID:22333221
- LBP (lipopolysaccharide binding protein): involved in, IC PMID:12932360; ISS PMID:2477488
- MBL2 (mannose binding lectin 2): involved in, TAS PMID:2477488
- C4A (complement C4A (Chido/Rodgers blood group)): involved in, IDA PMID:31147461; IDA PMID:8538770
- FCN2 (ficolin 2): involved in, IDA PMID:8576206
- CRP (C-reactive protein): involved in, TAS PMID:2477488
- SFTPA1 (surfactant protein A1): involved in, IMP PMID:21123169
- GZMK (granzyme K): involved in, IDA PMID:39914456
- C3 (complement C3): involved in, IDA PMID:3653927; IDA PMID:3897448; IDA PMID:6225800; IDA PMID:6903192; 2 more

Complexes and other annotated entities (1):
- Complement C3b complex: involved in, IDA PMID:6225800
